PMC3086918__F1
Homo sapiens, Harmonizome dataset PFOCR Pathway Figure Associations 2024

Mind the dbGAP: The Application of Data Mining to Identify Biological Mechanisms (Pathway Figure Optical Character Recognition, )

Study: PMC3086918
Link: https://pfocr.wikipathways.org/figures/PMC3086918__F1.html
Set type: pathway
Association: protein-pathway associations extracted from figures in published literature
Measurement: association by literature curation

Genes (8):
AXIN1, CFH, ENG, FGR, GCLC, SCYL3, TGFB1, TNMD
